Organism: Homo sapiens
Source: Rat Genome Database disease ontology annotations
Evidence codes: IAGP association of genotype and phenotype

Genes annotated directly (4):
- EHMT1 (euchromatic histone lysine methyltransferase 1): IAGP from ClinVar PMID:25741868
- DYRK1A (dual specificity tyrosine phosphorylation regulated kinase 1A): IAGP from ClinVar PMID:25741868
- ASH1L (ASH1 like histone lysine methyltransferase): IAGP from ClinVar PMID:25741868
- UBE3B (ubiquitin protein ligase E3B): IAGP from ClinVar PMID:25741868

Disease: facial hemiatrophy
A syndrome characterized by slowly progressive unilateral atrophy of facial subcutaneous fat, muscle tissue, skin, cartilage, and bone. The condition typically progresses over a period of 2-10 years and then stabilizes.
Identifier: DOID:1757
Synonyms: facial hemiatrophies; Facial Hemiatrophy of Romberg; hemifacial atrophies; Hemifacial Atrophy; Parry Romberg Disease; Parry Romberg Syndrome
Parent terms: is a facial nerve disease; is a syndrome; is a mouth disease
